# PMC6714083-13287 2019 1383 MOESM4 ESM.xlsx-Dn Gene exprs-Gene Symbol

Organism: Homo sapiens
Source: Enrichr library Rummagene signatures
Set type: gene sets mined from supplementary tables of open-access papers
Resource: https://rummagene.com/

Labelled down (37):
- ACTA2 (actin alpha 2, smooth muscle)
- ADAMTS10 (ADAM metallopeptidase with thrombospondin type 1 motif 10)
- ADAMTS16 (ADAM metallopeptidase with thrombospondin type 1 motif 16)
- ASPN (asporin)
- CHADL (chondroadherin like)
- CILP2 (cartilage intermediate layer protein 2)
- COL11A1 (collagen type XI alpha 1 chain)
- COL14A1 (collagen type XIV alpha 1 chain)
- COL16A1 (collagen type XVI alpha 1 chain)
- COL8A2 (collagen type VIII alpha 2 chain)
- COMP (cartilage oligomeric matrix protein)
- ECM2 (extracellular matrix protein 2)
- EPYC (epiphycan)
- FBLN5 (fibulin 5)
- FN1 (fibronectin 1)
- FOXC1 (forkhead box C1)
- ITGA7 (integrin subunit alpha 7)
- MATN3 (matrilin 3)
- MFAP4 (microfibril associated protein 4)
- MFAP5 (microfibril associated protein 5)
- MFGE8 (milk fat globule EGF and factor V/VIII domain containing)
- MGP (matrix Gla protein)
- MMP11 (matrix metallopeptidase 11)
- MMP13 (matrix metallopeptidase 13)
- NES (nestin)
- NPHP3 (nephrocystin 3)
- NPNT (nephronectin)
- PAPLN (papilin, proteoglycan like sulfated glycoprotein)
- PODNL1 (podocan like 1)
- RPS19 (ribosomal protein S19)
- SBSN (suprabasin)
- SERPINF1 (serpin family F member 1)
- SLIT3 (slit guidance ligand 3)
- THBS2 (thrombospondin 2)
- TNXA (tenascin XA (pseudogene))
- TNXB (tenascin XB)
- WNT11 (Wnt family member 11)

Study: PMC6714083
